Relations of Homo sapiens NAPB in MSigDB transcription factor motif sets, through Pathway Commons

NAPB has its expression controlled by IRF1; JUN; NF1; NRF1; REPIN1; STAT3.